Organism: Homo sapiens
Source: Enrichr library DepMap WG CRISPR Screens Sanger CellLines 2019
Set type: genes whose CRISPR knockout reduces the fitness of a cancer cell line
Resource: https://depmap.org/

Genes (454):
AASDHPPT, ACAD9, ACLY, ACTR1A, ADH5, AGPAT1, AHCYL1, AHCYL2, AIRIM, AK2, AKR1D1, ALAS1, ALG13, ALG9, APIP, APOBEC4, ARF1, ARFRP1, ARHGEF35, ARID1A, ARL5B, ARMC1, ARPC3, ASCC3, ATL2,
ATP1B3, ATP2C1, ATP5F1B, ATP5F1C, ATP5PB, ATP5PF, ATP5PO, AZIN1, BAK1, BOLA3, BORA, BRD2, BRPF1, BTAF1, BTBD7, C12orf75, CACYBP, CAD, CBFB, CCNC, CCND2, CCNL1, CD86, CDIN1, CDK6,
CDS2, CENATAC, CEP192, CEP55, CFHR4, CFL1, CFLAR, CHCHD1, CNOT1, COA5, COG1, COG3, COG8, COQ2, COQ4, COX10, COX20, COX5A, COX5B, COX6B1, COX6C, COX7C, COXFA4, CPD, CRIPTO,
CTBP1, CTPS1, CYC1, CYCS, DCTN4, DEFB103A, DEFB103B, DEFB104B, DEFB4A, DLD, DLST, DNAAF5, DNAJB11, DNAJC11, DNLZ, DNM1L, DOHH, DPF2, DPM1, DPY30, DSTN, EBLN1, EED, EEF1G, EFR3A,
EIF3L, EIF4G1, EIF4G2, ELF2, ELL2, ELOF1, EMC7, EPCAM, ETFRF1, FANCD2, FANCI, FASTKD4, FASTKD5, FBXO11, FDPS, FDXR, FECH, FLCN, FLI1, FNTB, FPGS, FURIN, GART, GCSH, GET3,
GET4, GFPT1, GLRX5, GMNN, GNB1L, GOLT1B, GOT2, GPHRA, GPX4, GTF2H4, GTF2IRD2, H2AB1, H2AC12, H2BC12, HCCS, HEATR3, HERPUD1, HGS, HIGD2A, HK2, HNRNPA1, HNRNPA2B1, HNRNPM, HSCB, HSP90B1,
HSPD1, HUS1, HYDIN, IBA57, IDI1, IFNA21, IGF1R, IL3, IPMK, IPPK, IQCB1, IRF2, IRF4, ISCA1, ISCA2, ITPK1, KAT7, KCTD10, KDSR, KPNA4, KRTAP12-4, KRTAP5-8, KRTCAP2, LAMTOR2, LAMTOR4,
LCE1C, LCE3A, LGALS9C, LIAS, LIPT1, LRP8, LRPPRC, MAF, MANF, MAP1LC3B, MARCHF5, MARS2, MBD3L3, MBTPS1, MBTPS2, MCL1, MCTS1, MED12, MED13L, MED16, MED19, MED23, MED24, MED25, MED26,
MED29, MEF2C, METTL17, MIS18BP1, MIX23, MLST8, MOB4, MPDU1, MRPL10, MRPL11, MRPL17, MRPL18, MRPL20, MRPL21, MRPL27, MRPL32, MRPL35, MRPL37, MRPL38, MRPL39, MRPL4, MRPL41, MRPL43, MRPL45, MRPL48,
MRPL55, MRPL57, MRPS11, MRPS18A, MRPS2, MRPS23, MRPS24, MRPS25, MRPS26, MRPS28, MRPS31, MRPS33, MRPS34, MRPS35, MRPS5, MRPS6, MRPS9, MSTO1, MT1A, MT1B, MT1H, MTFMT, MTG2, MTHFD1, MTPAP,
MTRF1L, MUC20, MVD, NAMPT, NDC1, NDUFA11, NDUFA13, NDUFA3, NDUFA6, NDUFA8, NDUFA9, NDUFAB1, NDUFAF1, NDUFAF3, NDUFAF4, NDUFAF8, NDUFB1, NDUFB4, NDUFB6, NDUFB7, NDUFB8, NDUFC2, NDUFS5, NDUFS8, NDUFV1,
NELFA, NELFE, NFU1, NMT1, NOC4L, NONO, NOP9, NRBF2, NSUN4, NUMA1, NUP35, NUP37, NUP58, OCIAD1, OGDH, OIP5, OLA1, PAF1, PARS2, PDE12, PDSS1, PEAR1, PERP, PFDN1, PFN1,
PGAM1, PGK1, PGM3, PIK3CA, PIM2, PITPNB, PMM2, PNISR, POLRMT, POT1, POU2AF1, PPA2, PPCS, PPP1CA, PPP1R15B, PPP2R3C, PRDM1, PRRC2C, PSMG1, PSMG2, PSTK, PTBP1, PTCD3, PTMA, PTMS,
PTPA, PYURF, QRSL1, RAB14, RAB1A, RAB6A, RAD51B, RANBP2, RAP1B, RBSN, REEP4, RFK, RFWD3, RGP1, RGS13, RIC1, RILP, RMI1, RNASEK, RNF103-CHMP3, RNF168, RNF8, RPL26L1, RPP25L, RRAGA,
RUNX2, SASS6, SCAP, SCGB1C1, SDHB, SDHD, SEC63, SEL1L, SEPHS2, SERBP1, SETD2, SFR1, SGF29, SKP2, SLC20A1, SLC25A38, SLC25A5, SLC2A1, SLC4A7, SLIRP, SLTM, SMAD7, SMG7, SMS, SNAP23,
SOD2, STK11, STN1, STX4, STXBP3, SUMO2, SUPT4H1, SUZ12, SVBP, SYVN1, TADA2B, TAF13, TAF8, TAX1BP3, TFAM, TFB1M, TFB2M, TGFBRAP1, THG1L, THRAP3, TIMM23, TIMMDC1, TMEM230, TOMM20, TOMM70,
TRAIP, TRIM49, TRPM7, TTC4, TTF1, TTF2, TUBB8, TUFM, TVP23C-CDRT4, UBA3, UCHL5, UFL1, UFM1, UQCR10, UQCRC1, UQCRC2, UQCRQ, UROD, USP7, UTP23, VARS2, VBP1, VCF2, VDAC2, VHL,
VMA22, VOPP1, VPS16, VPS41, VPS50, VPS52, VPS53, VPS54, VTI1B, WAPL, WARS2, WBP1, WDR7, XAGE3, XCL1, XPO4, XRCC2, XRCC3, XRN1, YARS2, YPEL5, YWHAE, YWHAZ, ZBTB38, ZNF141,
ZNF217, ZNF285, ZNF705D, ZNF98

Gene list: LP-1
